# galactosylceramide metabolic process

Organism: Rattus norvegicus
Source: Gene Ontology annotations
Aspect: biological process
Evidence codes: IEA electronic annotation; ISO sequence orthology

The chemical reactions and pathways involving galactosylceramides, any compound formed by the replacement of the glycosidic hydroxyl group of a cyclic form of galactose by a ceramide group.

Genes annotated directly (1):
- Gal3st1 (galactose-3-O-sulfotransferase 1): involved in, IEA; ISO

Further genes annotated to more specific terms (5):
Fa2h Galc Gba3 Psap Ugt8

Identifier: GO:0006681
Synonyms: galactosylceramide metabolism
Parent terms: is a glycosylceramide metabolic process; is a galactolipid metabolic process
Child terms with annotated genes: galactosylceramide biosynthetic process (3); galactosylceramide catabolic process (3)
